Relations of Homo sapiens TMEM139 in MSigDB transcription factor motif sets, through Pathway Commons

TMEM139 has its expression controlled by LEF1; PAX4; TCF3; ZEB1.